Set: Cajal-Retzius Cell Brain Mouse
Species: Mus musculus
Database: Enrichr library CellMarker 2024
Set type: marker genes of a cell type
Resource: http://bio-bigdata.hrbmu.edu.cn/CellMarker/

Genes (47):
- Angpt1 (angiopoietin 1)
- B3galt1 (UDP-Gal:betaGlcNAc beta 1,3-galactosyltransferase, polypeptide 1)
- Bbx (bobby sox HMG box containing)
- Bin1 (bridging integrator 1)
- Cacna2d1 (calcium channel, voltage-dependent, alpha2/delta subunit 1)
- Cacna2d2 (calcium channel, voltage-dependent, alpha 2/delta subunit 2)
- Ccdc148 (coiled-coil domain containing 148)
- Cdh4 (cadherin 4)
- Cdyl (chromodomain protein, Y chromosome-like)
- Cep112 (centrosomal protein 112)
- Clstn2 (calsyntenin 2)
- Cntnap2 (contactin associated protein-like 2)
- Cobll1 (Cobl-like 1)
- Dach1 (dachshund family transcription factor 1)
- Diablo (diablo, IAP-binding mitochondrial protein)
- Dscaml1 (DS cell adhesion molecule like 1)
- Dync1i1 (dynein cytoplasmic 1 intermediate chain 1)
- Elapor1 (endosome-lysosome associated apoptosis and autophagy regulator 1)
- Epha3 (Eph receptor A3)
- Fat3 (FAT atypical cadherin 3)
- Fmn1 (formin 1)
- Fndc3b (fibronectin type III domain containing 3B)
- Frmd4b (FERM domain containing 4B)
- Gars1 (glycyl-tRNA synthetase 1)
- Gfra1 (glial cell line derived neurotrophic factor family receptor alpha 1)
- Gpc1 (glypican 1)
- Kcnb2 (potassium voltage gated channel, Shab-related subfamily, member 2)
- Kcnc2 (potassium voltage gated channel, Shaw-related subfamily, member 2)
- Kcnh7 (potassium voltage-gated channel, subfamily H (eag-related), member 7)
- Maml3 (mastermind like transcriptional coactivator 3)
- Mapre3 (microtubule-associated protein, RP/EB family, member 3)
- Msi2 (musashi RNA-binding protein 2)
- Ndnf (neuron-derived neurotrophic factor)
- Nrg1 (neuregulin 1)
- Pdzd2 (PDZ domain containing 2)
- Plekha7 (pleckstrin homology domain containing A7)
- Pou6f2 (POU domain, class 6, transcription factor 2)
- Rbms1 (RNA binding motif, single stranded interacting protein 1)
- Reln (reelin)
- Ripor2 (RHO family interacting cell polarization regulator 2)
- Robo2 (roundabout guidance receptor 2)
- Slc22a15 (solute carrier family 22 (organic anion/cation transporter), member 15)
- Slc2a13 (solute carrier family 2 (facilitated glucose transporter), member 13)
- Thsd7b (thrombospondin, type I, domain containing 7B)
- Tmem163 (transmembrane protein 163)
- Tmem200a (transmembrane protein 200A)
- Utrn (utrophin)
